Gene set: involucrin
Organism: Homo sapiens
Source: Harmonizome dataset GeneRIF Biological Term Annotations
Set type: biological term
Association: gene-biological term associations from literature-supported statements describing functions of genes
Measurement: association by literature curation

Genes (25):
- CTNNB1 (catenin beta 1)
- FLG (filaggrin)
- ITGA3 (integrin subunit alpha 3)
- ITGB1 (integrin subunit beta 1)
- IVL (involucrin)
- JUN (Jun proto-oncogene, AP-1 transcription factor subunit)
- JUND (JunD proto-oncogene, AP-1 transcription factor subunit)
- KRT1 (keratin 1)
- KRT10 (keratin 10)
- LORICRIN (loricrin cornified envelope precursor protein)
- MAPK11 (mitogen-activated protein kinase 11)
- MAPK13 (mitogen-activated protein kinase 13)
- MAPK14 (mitogen-activated protein kinase 14)
- MYC (MYC proto-oncogene, bHLH transcription factor)
- NNAT (neuronatin)
- NR3C1 (nuclear receptor subfamily 3 group C member 1)
- PPARG (peroxisome proliferator activated receptor gamma)
- PRKCA (protein kinase C alpha)
- PRKCD (protein kinase C delta)
- PRMT5 (protein arginine methyltransferase 5)
- RABEP2 (rabaptin, RAB GTPase binding effector protein 2)
- STAT5A (signal transducer and activator of transcription 5A)
- TGFBI (transforming growth factor beta induced)
- TGM1 (transglutaminase 1)
- YY1 (YY1 transcription factor)
